Gene list: PMC8121977-mmc6.xls-HSC2 specific-Gene Overlap Up In HSC2 Vs HSC1 And HSC-specific
Species: Homo sapiens
Database: Enrichr library Rummagene signatures
Study: PMC8121977
Set type: gene sets mined from supplementary tables of open-access papers
Resource: https://rummagene.com/

Labelled up (71):
CLEC11A, RGS5, PLEKHH2, NTF3, AGTR1, RAMP1, BMP10, SEPTIN4, PGF, SSTR2, VIPR1, RSPO3, PAG1, SAMD11, MASP1, COL25A1, PROCR, STEAP4, CXCL14, ASPN, PTH1R, RIPOR3, ANGPTL6, ST6GAL2, CSRP1,
CXCL12, ITM2C, HGF, COLEC11, DAAM1, BMP1, SELENOM, TBXA2R, TMEM59, TMEM100, ADAMTS2, OLFML3, BGN, ECM1, CITED2, ADAMTS13, TLCD4, SYT1, CCDC3, TMEM47, C1QTNF1, CALD1, HHIP, KAZN, RBP1,
LRAT, POSTN, GGT5, TNFRSF11B, HMOX2, NGFR, IGFBP3, CIRBP, TMEM204, MYL9, FILIP1L, DBH, EDNRB, EPS8, MAP1LC3A, CD99, SEMA5A, DCN, COLEC10, GRK5, GPX3
